absent or minimally ossified vertebral bodies
Homo sapiens, Harmonizome dataset HPO Gene-Disease Associations

Link: http://compbio.charite.de/hpoweb/showterm?id=HP:0004599
Set type: phenotype
Association: gene-phenotype associations by mapping disease genes to disease phenotypes
Measurement: association by data aggregation

Genes (7):
- ALPL (alkaline phosphatase, biomineralization associated)
- LBR (lamin B receptor)
- COL2A1 (collagen type II alpha 1 chain)
- TRIP11 (thyroid hormone receptor interactor 11)
- BMPER (BMP binding endothelial regulator)
- SLC26A2 (solute carrier family 26 member 2)
- SOX9 (SRY-box transcription factor 9)
